Organism: Drosophila melanogaster
Source: TFLink, small- and large-scale evidence

Targets (3):
Fur1 Vps33B gw

Transcription factor: Dmel\CG12219 (uncharacterized protein)
